Organism: Homo sapiens
Source: Gene Ontology annotations
Aspect: molecular function
Evidence codes: IDA direct assay

Genes annotated directly (1):
- BUB1: enables, IDA PMID:26658523

Further genes annotated to more specific terms (2):
RPS6KA5, DCAF1

GO term: histone H2A kinase activity
Catalysis of the transfer of a phosphate group to a histone H2A.
Identifier: GO:0140995
Parent terms: is a histone kinase activity
Child terms with annotated genes: histone H2AS1 kinase activity (1); histone H2AT120 kinase activity (1)
